recombinase activating gene 2 deficiency
Rattus norvegicus, Rat Genome Database disease ontology annotations

A severe combined immunodeficiency that is the result of a mutation on Chromosome 6 RAG2 gene involving genetic rearrangement of both the T- and B-lymphocyte receptor genes.

Identifier: DOID:0060012
Synonyms: RAG2 deficiency
Parent terms: is a severe combined immunodeficiency
Evidence codes: ISO sequence orthology

Genes annotated directly (1):
- Rag2 (recombination activating 2): ISO from ClinVar PMID:10777560
